PPARD (peroxisome proliferator activated receptor delta)
Homo sapiens, TFLink, small- and large-scale evidence

Targets (1812):
AARSD1, AASDH, AASDHPPT, ABCA5, ABCB4, ABCC10, ABCC3, ABCD4, ABCE1, ABCF2, ABHD18, ABI1, ABT1, ACAA2, ACAD10, ACAD9, ACADM, ACADVL, ACAP3, ACAT2, ACIN1, ACLY, ACO1, ACO2, ACOX1,
ACOX3, ACP2, ACRBP, ACSL3, ACTB, ACTL6A, ACY1, ACYP1, ADAM28, ADAMTS1, ADAMTS10, ADAMTS9, ADAP2, ADAR, ADCY4, ADGRG6, ADNP, ADPGK, AEBP1, AFF4, AFG3L2, AGPS, AHCYL2, AHSA2P, AIRIM,
AKAP7, AKNA, AKNAD1, AKR1D1, ALDH1A2, ALG13, ALKBH3, ALS2, AMFR, AMPD3, AMZ2, ANAPC10, ANAPC2, ANG, ANGPTL4, ANKLE2, ANKRA2, ANKRD16, ANKRD6, ANO10, ANXA2R, AOPEP, AP1G1, AP2B1, AP2M1,
AP3S1, AP3S2, AP4S1, APAF1, APC, APEH, APOA1, APTX, ARAP3, AREL1, ARFGAP3, ARFIP2, ARHGAP18, ARHGAP28, ARHGDIB, ARHGEF15, ARHGEF7, ARID1B, ARID4A, ARL14EPL, ARMC8, ARMH4, ARRDC1, ARRDC2, ARRDC3,
ARSA, ASB3, ASH1L, ASS1, ASXL1, ASXL3, ATAD2B, ATAD3B, ATAT1, ATF2, ATG12, ATG16L1, ATG4B, ATG5, ATG7, ATP10D, ATP13A4, ATP5MG, ATP6V0E2, ATP6V1D, ATP8A1, ATP8B1, ATP9B, ATRAID, ATRIP,
ATXN1L, AURKAIP1, B4GALNT1, B4GALT4, B4GALT7, BAG1, BANF1, BAP1, BAZ2B, BBX, BCAR1, BCCIP, BCKDHA, BCL2L2, BCL6B, BCL7C, BDP1, BEAN1, BECN1, BET1, BIRC2, BLTP1, BLVRA, BNC2, BNIP1,
BOD1, BORCS7, BORCS7-ASMT, BPIFB1, BPTF, BRAF, BRD8, BRMS1, BRSK2, BSCL2, BTD, BTF3, BTG1, BUB1, BUD23, BZW2, C11orf71, C12orf43, C12orf56, C12orf76, C19orf25, C19orf48P, C1D, C1orf35, C1orf50,
C2CD2, C2orf42, C3orf38, C3orf85, C4orf46, C5orf15, C8orf33, C8orf48, C8orf76, C9orf78, CA5B, CAAP1, CACTIN, CACYBP, CALD1, CAMLG, CAPN10, CAPN12, CAPRIN2, CAPS2, CARD8, CARS2, CASC3, CASKIN2, CASP2,
CAST, CAT, CATSPERD, CATSPERE, CATSPERG, CBFA2T2, CBFB, CBR1, CBY1, CCAR2, CCDC138, CCDC163, CCDC167, CCDC174, CCDC178, CCDC191, CCDC57, CCDC59, CCDC66, CCDC86, CCDC93, CCN1, CCNA2, CCNB1IP1, CCNC,
CCND1, CCND2, CCNH, CCNK, CCNL1, CCNT1, CCSER1, CCT2, CCT4, CCT5, CCT6B, CDADC1, CDC20B, CDC25B, CDC50A, CDC73, CDCA5, CDIN1, CDK11A, CDK11B, CDK12, CDK17, CDK2AP2, CDK5RAP1, CDK8,
CDK9, CDKN2C, CEBPD, CELF1, CENPBD1P, CENPK, CENPL, CENPQ, CENPW, CEP126, CEP76, CEP85, CEP95, CERT1, CFAP206, CFAP210, CFAP410, CFAP418, CFAP61, CFAP68, CFDP1, CGGBP1, CGREF1, CHD2, CHD8,
CHD9, CHLSN, CHMP1B, CHMP4A, CHMP4B, CHMP7, CHN2, CHP1, CHST11, CHST12, CHST6, CIAO3, CITED4, CIZ1, CKLF, CKLF-CMTM1, CLASP1, CLASP2, CLCF1, CLCN3, CLDN10, CLEC4D, CLN6, CLPTM1L, CLPX,
CMC1, CMIP, CMTM3, CMTR1, CNBP, CNDP1, CNIH4, CNN3, CNOT1, CNOT3, CNOT4, CNOT6L, CNOT7, CNOT8, CNPY1, CNPY2, CNTN5, COA1, COG2, COG6, COL19A1, COL5A1, COMMD1, COP1, COPB1,
COPE, COPS8, COQ4, CORO1A, CORO7, COX16, COX18, CPEB4, CPNE2, CPNE5, CPSF7, CPT1B, CPT2, CRADD, CRAT, CREB3L2, CREBBP, CRIM1, CRNKL1, CRYZL1, CSF3, CTDNEP1, CTDP1, CTNND1, CTPS1,
CTU2, CUEDC1, CWC25, CWC27, CWF19L1, CXCL8, CYB561, CYCS, CYP19A1, CYP24A1, CYP3A7, CYP4A11, CYTH1, CZIB, DAAM1, DAD1, DAP3, DAPK2, DBNDD2, DCAF1, DCAF11, DCAF13, DCP1A, DCUN1D5, DDB2,
DDC, DDX18, DDX19A, DDX19B, DDX28, DDX49, DDX5, DDX51, DECR1, DEMA1, DENND3, DENND4C, DERL1, DET1, DGUOK, DHDDS, DHFR2, DHPS, DHRS1, DHRS13, DHX29, DHX30, DHX35, DHX40, DHX58,
DHX9, DIAPH1, DIP2C, DISP2, DLC1, DLD, DLG4, DLGAP4, DMD, DMXL2, DNAAF19, DNAAF4, DNAJB12, DNAJC19, DNAJC2, DNAJC25, DNAJC25-GNG10, DNAJC30, DNPH1, DNTTIP1, DNTTIP2, DOC2A, DOCK5, DONSON, DOP1A,
DPH3, DPP9, DPY30, DPYSL2, DRC1, DST, DTD2, DTHD1, DTNBP1, DTWD1, DUS2, DUS3L, DUSP10, DUSP19, DVL2, DXO, DYNC2I1, DYNC2LI1, DYNLT2, DZANK1, E2F7, E4F1, EAF1, EBF1, EBLN2,
ECD, ECE1, ECE2, ECH1, ECPAS, EDC3, EDF1, EED, EEF1AKMT3, EEF1AKMT4, EEF1AKMT4-ECE2, EEF2K, EEIG1, EFCAB14, EFCAB7, EFTUD2, EHHADH, EID1, EIF1AD, EIF2AK3, EIF2AK4, EIF2B1, EIF2D, EIF3B, EIF3M,
EIF4A2, EIPR1, ELK3, ELP5, EMC3, EMC4, EMC7, EME1, ENDOG, ENDOV, ENPP3, ENTPD6, ENY2, EP400P1, EPB41L3, EPC1, EPHA4, EPHB4, EPN2, EPRS1, EPS8L2, ERCC1, ERCC5, ERLIN2, ERLN,
ERMARD, ESF1, ESR2, ESRP2, ESRRA, ESYT1, ETFA, ETFB, ETFDH, ETS1, EVI5, EXD1, EXD2, EXOC2, EXOC7, EXOC8, EXOSC9, F2RL2, FAF1, FAHD1, FAM114A2, FAM120A, FAM120AOS, FAM135A, FAM149B1,
FAM169A, FAM174A, FAM187A, FAM220A, FAM227A, FAM227B, FAM234A, FAM32A, FANCA, FANCD2, FASTKD4, FAU, FBRSL1, FBXL5, FBXL9P, FBXO17, FBXO31, FBXO34, FBXO36, FBXO4, FBXO45, FBXW7, FBXW8, FBXW9, FCER1A,
FCF1, FDXACB1, FDXR, FEM1B, FGF18, FGFR1OP2, FKBP1A, FLOT2, FLRT3, FN1, FNBP1L, FNDC3B, FPGS, FREM1, FREM3, FRMD6, FSAF1, FSTL5, FXYD6, G2E3, GAB1, GABARAPL1, GADD45A, GADD45B, GADD45G,
GALK2, GALNTL6, GAN, GAPVD1, GAR1, GATC, GCA, GCGR, GDAP1, GDAP2, GDPD4, GFUS, GHDC, GHITM, GJE1, GLB1L, GLB1L3, GLG1, GLIPR1L1, GLOD4, GLRB, GLS2, GLYAT, GLYR1, GMPR,
GNA13, GNA14, GNAI2, GNAS, GNB5, GNL1, GNPAT, GOLPH3, GOSR1, GOSR2, GPALPP1, GPAM, GPAT4, GPR143, GPR15LG, GPRC5A, GRK6, GSAP, GSDME, GSR, GSTM4, GSTO1, GTF2B, GTF2E1, GTF2H3,
GTF3C1, GTF3C3, GTPBP10, GUF1, GULP1, GZF1, H2AC18, H2AC25, H2BC26, H4C1, HACD3, HACL1, HAGH, HAPLN3, HAUS5, HAUS6, HBP1, HBS1L, HDAC5, HDHD3, HDHD5, HEATR3, HEBP1, HECTD1, HECW2,
HELB, HEMK2, HENMT1, HES4, HGD, HLF, HM13, HMBOX1, HMCN1, HMGA2, HMGB1, HNRNPD, HNRNPH1, HOXA4, HPS4, HSD11B1, HSD11B2, HSD17B12, HSD17B2, HSD17B4, HSF2BP, HSPA4L, HSPA5, HSPG2, HTD2,
HUS1, HYKK, ICE1, IDE, IDH3B, IFNAR1, IFRD1, IFT172, IFT38, IFT46, IFT70A, IFT74, IGDCC4, IGF1R, IGHMBP2, IGSF11, IKZF1, IL16, IL17RA, IL1R1, IL27RA, ILF3, ILK, ILKAP, IMMP2L,
IMMT, IMPA1, IMPDH2, INO80, INPP4B, INSM2, INTS13, INTS3, INTS6, INTS7, INTS9, IPO11, IRAK1BP1, ISG15, ISG20L2, IST1, ISY1, ITFG1, ITGA3, ITGB1BP1, ITGB2, ITGB3BP, ITGB4, ITSN1, ITSN2,
IVD, JKAMP, JMJD1C, KANK1, KAT6B, KBTBD3, KCTD19, KCTD2, KDM1A, KDM2A, KDM3B, KDM5A, KDM7A, KEAP1, KHK, KIAA1143, KIAA1671, KIF15, KLB, KLC4, KLF11, KLHL12, KLHL2, KLHL23, KLHL7,
KLRC1, KMT2E, KPTN, KRT7, KRTAP17-1, KRTAP19-5, KTI12, L3HYPDH, LAMA4, LAMB4, LAMTOR5, LAPTM4A, LARP7, LCA5L, LCE2A, LCLAT1, LCP1, LDAH, LDHB, LDHC, LDHD, LEO1, LIAS, LIG1, LILRB3,
LIMCH1, LIMS1, LIPA, LITAF, LMF2, LMNTD1, LNPEP, LONP1, LPCAT3, LPL, LRIT3, LRP4, LRRC14, LRRC23, LRRC27, LRRC36, LRRC40, LRRC49, LRRC4C, LRRC63, LRRC8B, LRRC8C, LRRD1, LRRTM1, LSM5,
LTB4R, LTV1, LYAR, LYRM4, LYSET, LYVE1, MAGED1, MAGOH, MAGOHB, MAJIN, MAN2A2, MAP1LC3B, MAP2K1, MAP3K13, MAP3K7, MAPK14, MAPKAPK5, MAPRE3, MARCHF10, MARCHF5, MATR3, MAVS, MBD1, MBIP, MBLAC2,
MBNL1, MCCC1, MCCC2, MCM3, MCM5, MCMBP, MCOLN1, MCTP1, MDN1, MECR, MED1, MED23, MED27, MED9, MET, METTL1, METTL14, METTL22, METTL25, METTL25B, METTL4, MEX3C, MFAP3, MFAP3L, MFN1,
MFN2, MFSD8, MGAT5, MGLL, MIA3, MICAL1, MICAL2, MICOS10, MICOS10-NBL1, MINDY1, MKS1, MLXIPL, MLYCD, MMACHC, MMADHC, MMP10, MMRN2, MMUT, MNT, MOB1B, MORC1, MORF4L2, MPHOSPH8, MPRIP, MPZL3,
MRFAP1, MRGPRX2, MRM3, MROH6, MRPL17, MRPL2, MRPL24, MRPL27, MRPL4, MRPL47, MRPL49, MRPL55, MRPL57, MRPS17, MRPS23, MRPS33, MRRF, MSANTD4, MSR1, MSS51, MST1R, MT-CO1, MT-CYB, MT-ND5, MTBP,
MTCH2, MTCL2, MTERF2, MTERF4, MTG2, MTHFD1, MTHFS, MTHFSD, MTO1, MTPAP, MTRES1, MTUS1, MUC17, MUC6, MUL1, MVK, MX1, MYB, MYC, MYCBP2, MYCL, MYCT1, MYEOV, MYG1, MYH9,
MYL6, MYO19, MYO1D, MYO5A, MYO9B, MZF1, MZT2B, N4BP1, N4BP2L2, NAA30, NAF1, NAMPT, NARS1, NASP, NAT10, NATD1, NAV1, NAV2, NBPF1, NCAPH, NCAPH2, NCBP2, NCBP2AS2, NCOA2, NDC80,
NDOR1, NDST1, NDUFA10, NDUFA7, NDUFAB1, NDUFAF5, NDUFB5, NDUFB6, NDUFC1, NDUFS8, NDUFV1, NDUFV3, NEDD4L, NELFA, NELFE, NET1, NFE2L1, NFE2L2, NFIX, NFKB2, NFX1, NGDN, NGEF, NHLRC3, NIBAN2,
NIN, NINJ2, NIPSNAP2, NLRP12, NME1, NME2, NOC4L, NOL10, NOL3, NOP56, NOP9, NOS1, NPAP1, NPAS1, NPHP1, NR1H3, NR1I2, NR2C2, NR2F2, NRAS, NRP1, NRSN2, NSMCE2, NSUN3, NUBP2,
NUBPL, NUDCD1, NUDT15, NUDT4, NUDT4B, NUF2, NUFIP1, NUP107, NUP133, NUP153, NUP155, NUP160, NUP188, NUP205, NUP214, NUP42, NUP43, NUP54, NUP98, NUTF2, OAT, OBI1, OCA2, OCC1, OGDH,
OPA1, ORMDL3, OSBPL10, OSBPL2, OSBPL8, OSGEPL1, OSGIN2, OTUD6B, OXNAD1, P2RY6, P3H1, P3H2, P3H3, P4HA2, P4HTM, PABIR1, PACRG, PAGR1, PALLD, PALM2AKAP2, PAQR9, PARK7, PARP2, PAWR, PBDC1,
PBLD, PC, PCARE, PCDH1, PCLAF, PCMT1, PCMTD1, PCNP, PCNX1, PCSK7, PDCD7, PDE12, PDE1C, PDE4B, PDE4D, PDE7A, PDE7B, PDHA1, PDK4, PDLIM5, PEF1, PELI1, PEX10, PEX11B, PFAS,
PFDN4, PGBD2, PGBD4, PGD, PGGT1B, PGPEP1, PHB1, PHC3, PHF5A, PHF7, PHGDH, PHKA2, PHLDA1, PHLDB1, PHOSPHO2, PI4K2B, PI4KB, PIAS4, PICALM, PIDD1, PIGB, PIGBOS1, PIGG, PIGS, PIGU,
PIGW, PIK3R4, PINX1, PIP5KL1, PISD, PKIB, PKIG, PKN2, PLA2G15, PLAA, PLCD4, PLCG2, PLEKHA5, PLEKHH1, PLOD2, PLSCR1, PLSCR4, PM20D1, PMP22, PMPCB, PNMA5, PNPT1, POLDIP3, POLE2, POLK,
POLR1F, POLR1H, POLR2D, POLR2K, POLR3B, POLR3F, POLR3G, POM121, POM121C, POP4, POU2F1, PPARG, PPFIBP2, PPIL4, PPL, PPP1R15A, PPP1R3D, PPP1R3E, PPP2CA, PPP2R3A, PPP2R3B, PPP2R5C, PPP4R3A, PPWD1, PRDM11,
PRELID3B, PRICKLE2, PRKCH, PRKN, PRKRIP1, PRMT2, PRMT9, PROCR, PROSER1, PRP4K, PRPF31, PRPSAP1, PRPSAP2, PRR3, PRRC2A, PRRC2B, PRUNE1, PSMB10, PSMB3, PSMB4, PSMB5, PSMC2, PSMC4, PSME3, PSMG1,
PSTK, PTCD2, PTGR3, PTK2B, PTMS, PTPA, PTPN11, PTPN21, PTPN9, PTPRE, PTPRK, PTRH2, PURB, PWP1, PXN, QTGAL, QTRT1, QTRT2, RAB14, RAB18, RAB1A, RAB27A, RAB33B, RAB3GAP2, RAB40B,
RAB43, RAB5IF, RABGAP1L, RABL3, RAC1, RACK1, RAD18, RAD23A, RAD23B, RALBP1, RALGPS1, RALY, RAMP3, RANBP1, RANBP2, RANBP6, RB1CC1, RBBP6, RBM15B, RBM18, RBM26, RBM42, RBM7, RBMX, RBPJ,
RC3H1, RCAN1, RCE1, RCN3, RCOR1, RECQL4, RELA, RELB, RERE, RERGL, REV1, RFC1, RFT1, RFX2, RGL2, RGS17, RGS5, RHBDF1, RHOA, RIF1, RIMOC1, RLF, RMDN3, RMP64, RNASEH1,
RNF10, RNF138, RNF139, RNF141, RNF157, RNF166, RNF167, RNF19A, RNF213, RNF41, RNFT1, RNH1, RNLS, RNPS1, RO60, ROBO4, ROCK2, RPA2, RPA3, RPAP2, RPH3AL, RPIA, RPL14, RPL18, RPL23,
RPL24, RPL26L1, RPL39, RPL39L, RPL5, RPL6, RPL8, RPL9, RPLP2, RPN1, RPP14, RPP40, RPS13, RPS14, RPS15A, RPS2, RPS27, RPS28, RPS5, RPS6, RPS6KB2, RPS7, RPS8, RPUSD2, RRM1,
RRN3, RRP1, RRP1B, RRP8, RSRP1, RTF2, RTL4, RTN4RL2, RTTN, RUVBL1, RWDD3, RWDD4, SAG, SAMD11, SAMD13, SAMD4A, SAMD4B, SAMTOR, SAR1B, SAT1, SATB1, SBDS, SBF2, SCAF11, SCARB1,
SCFD2, SCGB1D1, SCGN, SCIN, SCMH1, SCN5A, SDC2, SDF2, SDHAF2, SDHC, SEC11A, SEC13, SEC14L2, SEC23IP, SEC61A2, SECISBP2, SELENBP1, SELENOH, SELENOM, SELENOW, SEMA3E, SEMA6B, SENP2, SENP5, SEPTIN9,
SERINC1, SERPINE1, SET, SETD3, SF3A3, SF3B5, SFXN3, SGK1, SGMS2, SGTB, SH3BGR, SH3BP5L, SH3GL1, SH3RF2, SHC4, SHCBP1L, SHISA5, SHROOM3, SIKE1, SIN3A, SIRAL2, SIVA1, SKA3, SKAP2, SKIC2,
SKIC8, SLC12A4, SLC12A6, SLC12A8, SLC13A5, SLC15A4, SLC17A3, SLC20A1, SLC22A23, SLC22A5, SLC22A7, SLC25A16, SLC25A20, SLC25A26, SLC25A28, SLC25A3, SLC25A32, SLC25A37, SLC26A1, SLC27A1, SLC30A5, SLC33A1, SLC35D2, SLC35E1, SLC35F5,
SLC36A1, SLC38A1, SLC38A10, SLC38A6, SLC38A9, SLC39A10, SLC3A2, SLC44A2, SLC44A3, SLC45A2, SLC4A2, SLC4A8, SLC50A1, SLC5A6, SLC7A11, SLC7A6, SLC9B1, SLCO3A1, SLTM, SMAD2, SMCHD1, SMCO2, SMG6, SMPD4, SMU1,
SMURF2, SNAPC5, SNCG, SNF8, SNRPB2, SNRPC, SNRPD1, SNRPG, SNTB2, SNX8, SOD1, SOD2, SON, SORBS2, SOS1, SOX7, SPACA5, SPACA9, SPAG9, SPANXB1, SPARC, SPATA7, SPDYA, SPHK2, SPIN1,
SPRTN, SPRYD3, SPSB1, SPSB2, SPSB3, SPTAN1, SPTBN4, SPTLC1, SQOR, SREK1IP1, SRM, SRP68, SRRD, SRSF1, SRSF11, SS18, SSBP2, SSNA1, SSU72, ST7, STAP2, STAT1, STAT4, STAU2, STEEP1,
STIM1, STK11IP, STK16, STK25, STK32A, STN1, STON1, STRADB, STRBP, STT3B, STX3, STX5, STXBP2, STYK1, SULF2, SUPT4H1, SUPT5H, SUPT6H, SUPV3L1, SURF6, SYAP1, SYNE2, SYNGR1, SYNJ2, SYNPO2,
TAF11, TAF12, TAF2, TAMM41, TAOK3, TARBP2, TARS2, TBC1D31, TBC1D4, TBKBP1, TBL3, TBPL2, TCF4, TDRD9, TEFM, TEN1, TENT2, TFEB, TFIP11, TFPI, TFPT, TFR2, TGDS, TGFBI, TGFBR3,
TGOLN2, THAP10, THAP2, THAP4, THBS1, THOC1, THUMPD1, TIAM2, TIMM10B, TIMP1, TIMP2, TIPIN, TJP1, TK2, TLCD5, TLK2, TLN1, TLR3, TLR4, TLR5, TMBIM6, TMCC3, TMEM106B, TMEM106C, TMEM116,
TMEM126A, TMEM135, TMEM160, TMEM18, TMEM183A, TMEM203, TMEM204, TMEM208, TMEM216, TMEM230, TMEM237, TMEM248, TMEM263, TMEM39A, TMEM42, TMEM44, TMEM45A, TMEM50A, TMEM50B, TMEM67, TMTC2, TNFRSF10B, TNFRSF14, TNPO3, TOB1,
TOMM20L, TOMM5, TOMM6, TOPORS, TPCN1, TPD52, TPRN, TRAF1, TRAF3IP2, TRAF7, TRAK2, TRAPPC11, TRAPPC2, TRAPPC2B, TRAPPC5, TRAPPC6B, TRAV8-2, TRBV13, TRBV20-1, TRBV27, TREML1, TREX1, TRHDE, TRIAP1, TRIM21,
TRIM32, TRIM35, TRIM52, TRIP12, TRIP4, TRMT10C, TRMT2A, TRMT44, TRMT5, TRMT61B, TRPC7, TRPV2, TRRAP, TRUB1, TRUB2, TSG101, TSLIG2, TSN, TSPAN32, TSSK1B, TTC1, TTC28, TTC7A, TTF1, TTK,
TUBA1A, TUBA4A, TUBGCP6, TUT1, TXN, TXNDC5, TYW1B, UBAP1L, UBE2D3, UBE2Q1, UBE3A, UBE4A, UBE4B, UBL5, UBN1, UBP1, UBQLN1, UBR2, UBR4, UBXN2A, UCHL5, UCP2, UCP3, UMAD1, UMPS,
UNC80, UQCC4, UQCRC1, UROS, USHBP1, USP14, USP20, USP40, USP42, USP53, USPL1, UTP15, UTP20, UTP25, VAC14, VAV2, VCPKMT, VDAC1, VEGFA, VEPH1, VKORC1, VMP1, VPS11, VPS26A, VPS33A,
VPS37A, VPS37C, VPS4B, VPS72, VSIG1, VTA1, VWA3A, WASF3, WASHC4, WASHC5, WDR1, WDR13, WDR18, WDR33, WDR36, WDR4, WDR45B, WDR48, WDR53, WDR59, WDR5B, WDR74, WDR75, WDR82, WFDC3,
WHAMM, WHR1, WIZ, WNT5B, WRAP53, WSB2, WSCD1, WWTR1, XAGE5, XKR8, XPO1, XPO6, XRN1, XXYLT1, YKT6, YPEL1, ZBTB14, ZBTB35, ZBTB38, ZBTB4, ZBTB44, ZC2HC1C, ZC3H10, ZC3H18, ZC3H3,
ZC3H6, ZEB1, ZFAND2A, ZFAND4, ZFC3H1, ZFP30, ZFPL1, ZFYVE19, ZGRF1, ZMYND11, ZNF100, ZNF133, ZNF140, ZNF146, ZNF182, ZNF185, ZNF2, ZNF207, ZNF226, ZNF229, ZNF23, ZNF233, ZNF236, ZNF254, ZNF26,
ZNF263, ZNF268, ZNF277, ZNF286A, ZNF304, ZNF317, ZNF331, ZNF343, ZNF354C, ZNF391, ZNF404, ZNF419, ZNF420, ZNF438, ZNF484, ZNF490, ZNF497, ZNF501, ZNF514, ZNF527, ZNF529, ZNF544, ZNF565, ZNF567, ZNF568,
ZNF577, ZNF585B, ZNF594, ZNF610, ZNF614, ZNF615, ZNF621, ZNF627, ZNF684, ZNF687, ZNF700, ZNF708, ZNF721, ZNF740, ZNF76, ZNF776, ZNF781, ZNF785, ZNF79, ZNF791, ZNF804B, ZNF805, ZNF821, ZNF823, ZNF827,
ZNF830, ZNF839, ZNF846, ZNF860, ZNF875, ZNF880, ZNRD2, ZSCAN4, ZSWIM2, ZSWIM9, ZUP1, ZZEF1
